Gene list: phospholipid translocation (GO:0045332)
Species: Caenorhabditis elegans
Database: WormEnrichr library GO Biological Process AutoRIF
Set type: genes linked to the term through PubMed papers that mention both

Genes (48):
acs-20, acs-22, age-1, alx-1, arf-6, ced-1, ced-2, ced-5, ced-7, ced-8, chat-1, csnk-1, daf-16, daf-2, dnpp-1, ehbp-1, fat-3, flcn-1, gon-2, gpr-1, gtl-1, ipla-1, lbp-8, lin-5, mtm-6,
mtm-9, nex-1, nex-4, pitp-1, ppk-1, pssy-1, rab-10, rab-35, rab-5, rab-7, rabx-5, rme-1, rme-4, sand-1, scrm-1, sdpn-1, slcr-46.3, T16G12.1, tat-1, tbc-10, unc-108, wah-1, ykt-6
